Organism: Mus musculus (genes given as human orthologs)
Source: Harmonizome dataset MPO Gene-Phenotype Associations
Set type: phenotype
Association: gene-phenotype associations from phenotyping studies of knockout mice
Measurement: association by various assays depending on phenotype

Genes (15):
- LMX1B (LIM homeobox transcription factor 1 beta)
- IHH (Indian hedgehog signaling molecule)
- FGFR2 (fibroblast growth factor receptor 2)
- NABP2 (nucleic acid binding protein 2)
- POSTN (periostin)
- CACNA1S (calcium voltage-gated channel subunit alpha1 S)
- BMPER (BMP binding endothelial regulator)
- SOX9 (SRY-box transcription factor 9)
- NPR2 (natriuretic peptide receptor 2)
- CHST11 (carbohydrate sulfotransferase 11)
- ZEB1 (zinc finger E-box binding homeobox 1)
- BPNT2 (3'(2'), 5'-bisphosphate nucleotidase 2)
- TBX15 (T-box transcription factor 15)
- PDS5B (PDS5 cohesin associated factor B)
- HAPLN1 (hyaluronan and proteoglycan link protein 1)

Set: small scapula
Underdeveloped scapula. (Human Phenotype Ontology, HP_0000882)
Link: http://www.informatics.jax.org/searches/Phat.cgi?id=MP:0004343
